Organism: Bos taurus
Source: Gene Ontology annotations
Aspect: biological process
Evidence codes: IBA biological aspect of ancestor; IEA electronic annotation; ISS sequence or structural similarity

Genes annotated directly (6):
- CHRNA7 (cholinergic receptor, nicotinic, alpha 7): involved in, IEA; ISS
- APP (amyloid beta precursor protein): acts upstream of or within, ISS
- TH (tyrosine hydroxylase): involved in, IBA
- TUSC3 (tumor suppressor candidate 3): involved in, ISS
- BGLAP (bone gamma-carboxyglutamate protein): involved in, ISS
- GPR158 (G protein-coupled receptor 158): involved in, ISS

Genes annotated directly: involved in, IEA (23):
BOLA-DRA, C5H12orf57, CHD7, CHRM1, CHRNA4, CHRNB2, CTNS, CUX2, CYFIP1, DOP1B, GRM5, GTF2A1L, HOXA1, LHCGR, LINS1, MAGT1, NIPBL, PTCHD1, SETD5, SHROOM4, ST3GAL4, STRA6, TAAR5

Further genes annotated to more specific terms (62):
- PTN (pleiotrophin)
- NOG (noggin)
- FOXB1 (forkhead box B1)
- RGS14 (regulator of G protein signaling 14)
- FOXO6 (forkhead box O6)
- SLC8A2 (solute carrier family 8 member A2)
- KLK8 (kallikrein related peptidase 8)
- ATXN1L (ataxin 1 like)
- NPAS4 (neuronal PAS domain protein 4)
- HTT (huntingtin)
- YTHDF1 (YTH N6-methyladenosine RNA binding protein F1)
- GATM (glycine amidinotransferase)
- SLC8A3 (solute carrier family 8 member A3)
- CCL11 (chemokine (C-C motif) ligand 11)
- CHRD (chordin)
- NLGN3 (neuroligin 3)
- EGR1 (early growth response 1)
- CAMK4 (calcium/calmodulin dependent protein kinase IV)
- BLOC1S6 (biogenesis of lysosomal organelles complex 1 subunit 6)
- NETO1 (neuropilin and tolloid like 1)
- SHANK1 (SH3 and multiple ankyrin repeat domains 1)
- ATAD1 (ATPase family AAA domain containing 1)
- SYNPO (synaptopodin)
- S100B (S100 calcium binding protein B)
- NRROS (negative regulator of reactive oxygen species)
- MME (membrane metalloendopeptidase)
- AGER (advanced glycosylation end-product specific receptor)
- CNTNAP2 (contactin associated protein 2)
- PLN (phospholamban)
- CLSTN2 (calsyntenin 2)
- DEAF1 (DEAF1 transcription factor)
- GPR88 (G protein-coupled receptor 88)
- LDLR (low density lipoprotein receptor)
- CIC (capicua transcriptional repressor)
- GRIN2A (glutamate ionotropic receptor NMDA type subunit 2A)
- JPH3 (junctophilin 3)
- CAMK2N1 (calcium/calmodulin dependent protein kinase II inhibitor 1)
- CALB1 (calbindin 1)
- NTRK2 (neurotrophic receptor tyrosine kinase 2)
- SHANK2 (SH3 and multiple ankyrin repeat domains 2)
- APOE (apolipoprotein E)
- MEF2C (myocyte enhancer factor 2C)
- MAPK8IP2 (mitogen-activated protein kinase 8 interacting protein 2)
- TUBA1A (tubulin, alpha 1a)
- NEUROG1 (neurogenin 1)
- EP300 (E1A binding protein p300)
- MAP1A (microtubule associated protein 1A)
- DRD1 (dopamine receptor D1)
- EN1 (engrailed homeobox 1)
- NRXN1 (neurexin 1)
- PLCB1 (phospholipase C beta 1)
- TIFAB (TIFA inhibitor)
- RELN (reelin)
- CLN3 (CLN3 lysosomal/endosomal transmembrane protein, battenin)
- LGMN (legumain)
- NRXN2 (neurexin 2)
- SLC1A1 (solute carrier family 1 member 1)
- EPHB2 (EPH receptor B2)
- LRRN4 (leucine rich repeat neuronal 4)
- NDRG4 (NDRG family member 4)
- DRD2 (dopamine receptor D2)
- ATXN1 (ataxin 1)

GO term: cognition
The operation of the mind by which an organism becomes aware of objects of thought or perception; it includes the mental activities associated with thinking, learning, and memory.
Identifier: GO:0050890
Parent terms: is a nervous system process
Child terms with annotated genes: learning or memory (67); sensory processing (1)
